Gene set: MYBPC3
Species: Homo sapiens
Database: Harmonizome dataset Pathway Commons Protein-Protein Interactions
Description: myosin binding protein C, cardiac. MYBPC3 encodes the cardiac isoform of myosin-binding protein C. Myosin-binding protein C is a myosin-associated protein found in the cross-bridge-bearing zone (C region) of A bands in striated muscle. MYBPC3, the cardiac isoform, is expressed exclussively in heart muscle. Regulatory phosphorylation of the cardiac isoform in vivo by cAMP-dependent protein kinase (PKA) upon adrenergic stimulation may be linked to modulation of cardiac contraction. Mutations in MYBPC3 are one cause of familial hypertrophic cardiomyopathy. [provided by RefSeq, Jul 2008] (NCBI Entrez Gene Database, 4607)
Link: http://www.ncbi.nlm.nih.gov/gene/4607
Set type: interacting protein
Association: protein-protein associations from low-throughput or high-throughput protein-protein interaction data
Measurement: association by data aggregation

Genes (81):
- ALK (ALK receptor tyrosine kinase)
- ATP2B1 (ATPase plasma membrane Ca2+ transporting 1)
- ATP2B2 (ATPase plasma membrane Ca2+ transporting 2)
- ATP2B3 (ATPase plasma membrane Ca2+ transporting 3)
- ATP2B4 (ATPase plasma membrane Ca2+ transporting 4)
- BLNK (B cell linker)
- CACNA1A (calcium voltage-gated channel subunit alpha1 A)
- CACNA1B (calcium voltage-gated channel subunit alpha1 B)
- CACNA1C (calcium voltage-gated channel subunit alpha1 C)
- CACNA1D (calcium voltage-gated channel subunit alpha1 D)
- CACNA1E (calcium voltage-gated channel subunit alpha1 E)
- CACNA2D2 (calcium voltage-gated channel auxiliary subunit alpha2delta 2)
- CACNA2D3 (calcium voltage-gated channel auxiliary subunit alpha2delta 3)
- CACNB1 (calcium voltage-gated channel auxiliary subunit beta 1)
- CACNB2 (calcium voltage-gated channel auxiliary subunit beta 2)
- CACNB3 (calcium voltage-gated channel auxiliary subunit beta 3)
- CACNB4 (calcium voltage-gated channel auxiliary subunit beta 4)
- CACNG2 (calcium voltage-gated channel auxiliary subunit gamma 2)
- CACNG4 (calcium voltage-gated channel auxiliary subunit gamma 4)
- CAPN1 (calpain 1)
- CATSPER1 (cation channel sperm associated 1)
- CATSPER2 (cation channel sperm associated 2)
- CATSPER3 (cation channel sperm associated 3)
- CATSPER4 (cation channel sperm associated 4)
- CATSPERB (catsper channel auxiliary subunit beta)
- CATSPERD (catsper channel auxiliary subunit delta)
- CATSPERG (catsper channel auxiliary subunit gamma)
- CLIC2 (CLIC family member 2)
- CNGA1 (cyclic nucleotide gated channel subunit alpha 1)
- CNGB1 (cyclic nucleotide gated channel subunit beta 1)
- CUL1 (cullin 1)
- FBXO32 (F-box protein 32)
- FKBP1B (FKBP prolyl isomerase 1B)
- HTR3A (5-hydroxytryptamine receptor 3A)
- HTR3B (5-hydroxytryptamine receptor 3B)
- HTR3C (5-hydroxytryptamine receptor 3C)
- HTR3D (5-hydroxytryptamine receptor 3D)
- ITPR1 (inositol 1,4,5-trisphosphate receptor type 1)
- ITPR2 (inositol 1,4,5-trisphosphate receptor type 2)
- ITPR3 (inositol 1,4,5-trisphosphate receptor type 3)
- MCOLN1 (mucolipin TRP cation channel 1)
- MCOLN2 (mucolipin TRP cation channel 2)
- MCOLN3 (mucolipin TRP cation channel 3)
- MYH9 (myosin heavy chain 9)
- NCF1 (neutrophil cytosolic factor 1)
- ORAI1 (ORAI calcium release-activated calcium modulator 1)
- P2RX1 (purinergic receptor P2X 1)
- PRKACA (protein kinase cAMP-activated catalytic subunit alpha)
- PRKD1 (protein kinase D1)
- RYR1 (ryanodine receptor 1)
- RYR2 (ryanodine receptor 2)
- RYR3 (ryanodine receptor 3)
- SMURF2 (SMAD specific E3 ubiquitin protein ligase 2)
- SRI (sorcin)
- STIM1 (stromal interaction molecule 1)
- TNNI3K (TNNI3 interacting kinase)
- TPCN1 (two pore segment channel 1)
- TPCN2 (two pore segment channel 2)
- TRDN (triadin)
- TRIM63 (tripartite motif containing 63)
- TRPA1 (transient receptor potential cation channel subfamily A member 1)
- TRPC1 (transient receptor potential cation channel subfamily C member 1)
- TRPC3 (transient receptor potential cation channel subfamily C member 3)
- TRPC4 (transient receptor potential cation channel subfamily C member 4)
- TRPC4AP (transient receptor potential cation channel subfamily C member 4 associated protein)
- TRPC5 (transient receptor potential cation channel subfamily C member 5)
- TRPC6 (transient receptor potential cation channel subfamily C member 6)
- TRPC7 (transient receptor potential cation channel subfamily C member 7)
- TRPM1 (transient receptor potential cation channel subfamily M member 1)
- TRPM2 (transient receptor potential cation channel subfamily M member 2)
- TRPM3 (transient receptor potential cation channel subfamily M member 3)
- TRPM6 (transient receptor potential cation channel subfamily M member 6)
- TRPM7 (transient receptor potential cation channel subfamily M member 7)
- TRPM8 (transient receptor potential cation channel subfamily M member 8)
- TRPV1 (transient receptor potential cation channel subfamily V member 1)
- TRPV2 (transient receptor potential cation channel subfamily V member 2)
- TRPV3 (transient receptor potential cation channel subfamily V member 3)
- TRPV4 (transient receptor potential cation channel subfamily V member 4)
- TRPV5 (transient receptor potential cation channel subfamily V member 5)
- TRPV6 (transient receptor potential cation channel subfamily V member 6)
- TTN (titin)
